dorsopharyngeal organ
Drosophila melanogaster, Alliance of Genome Resources curated wild-type expression

Sensillum of the larval head that is located proximal to the dorsal pharyngeal sense organ along the labral nerve (Campos-Ortega and Hartenstein, 1997; Gendre et al., 2004). It is innervated by 5 neurons (Gendre et al., 2004; Stewart et al., 2015).

Identifier: FBbt:00002652
Synonyms: dorsal pharyngeal organ; dpo
Parent terms: is a embryonic/larval labral segment sense organ; is a internal sensillum; is a embryonic/larval head sensillum; part of larval labral sensory complex

Genes expressed here (2):
- Ir25a (Ionotropic receptor 25a): (third instar larval stage, in situ reporter) PMID:36452407
- ds (dachsous): (embryonic stage 16, in situ reporter) PMID:7601355
